Organism: Bos taurus
Source: Gene Ontology annotations
Aspect: cellular component
Evidence codes: IEA electronic annotation; ISS sequence or structural similarity

Genes annotated directly (1):
- INHBA (inhibin subunit beta A): part of, ISS; IEA

GO term: activin A complex
A nonsteroidal regulator, composed of two covalently linked inhibin beta-A subunits (sometimes known as activin beta-A or activin/inhibin beta-A).
Identifier: GO:0043509
Parent terms: is a activin complex
